Pla2g7
Mus musculus, miEAA, miRTarBase mature

microRNAs (3):
- mmu-miR-3081-3p
- mmu-miR-3470b
- mmu-miR-668-3p
